# positive regulation of T cell cytokine production

Organism: Homo sapiens
Source: miEAA, miRPathDB GO Biological process mature

microRNAs (6):
hsa-miR-146a-5p, hsa-miR-200c-3p, hsa-miR-223-3p, hsa-miR-595, hsa-miR-875-5p, hsa-miR-892b
